UDP-galactosyltransferase activity
Mus musculus, Gene Ontology annotations

Catalysis of the transfer of a galactose group from UDP-galactose to an acceptor molecule.

Identifier: GO:0035250
Parent terms: is a UDP-glycosyltransferase activity; is a galactosyltransferase activity
Child terms with annotated genes: beta-N-acetylglucosaminylglycopeptide beta-1,4-galactosyltransferase activity (6); N-acylsphingosine galactosyltransferase activity (1); N-acetyllactosamine synthase activity (5); fucosylgalactoside 3-alpha-galactosyltransferase activity (1); lactose synthase activity (3); UDP-galactose:glucosylceramide beta-1,4-galactosyltransferase activity (3); N-acetyl-beta-D-glucosaminide beta-(1,3)-galactosyltransferase activity (5); N-acetylgalactosaminide beta-1,3-galactosyltransferase activity (1); xylosylprotein 4-beta-galactosyltransferase activity (1); galactosylxylosylprotein 3-beta-galactosyltransferase activity (1); N-acetyllactosaminide 3-alpha-galactosyltransferase activity (3); ganglioside galactosyltransferase activity (1); procollagen galactosyltransferase activity (3); lactosylceramide 4-alpha-galactosyltransferase activity (1); tRNA-queuosine(34) galactosyltransferase activity (1)
Aspect: molecular function
Evidence codes: IEA electronic annotation; ISO sequence orthology; ISS sequence or structural similarity

Genes annotated directly (5):
- Ugt3a2 (UDP glycosyltransferases 3 family, polypeptide A2): enables, ISO
- Ugt3a1 (UDP glycosyltransferases 3 family, polypeptide A1): enables, ISO
- B3galt6 (UDP-Gal:betaGal beta 1,3-galactosyltransferase, polypeptide 6): enables, IEA; ISO
- B4galt4 (UDP-Gal:betaGlcNAc beta 1,4-galactosyltransferase, polypeptide 4): enables, ISS; IEA; ISO
- B4galt1 (UDP-Gal:betaGlcNAc beta 1,4- galactosyltransferase, polypeptide 1): enables, IEA; ISO

Further genes annotated to more specific terms (23):
A3galt2 A4galt Abo B3galnt1 B3galt1 B3galt2 B3galt4 B3galt5 B4galt2 B4galt3 B4galt5 B4galt6 B4galt7 C1galt1 Colgalt1 Colgalt2 Ggta1 Gltd3 Lalba Plod3 Qtgal Ugt8a Wdfy3
